Organism: Mus musculus
Source: Alliance of Genome Resources disease annotations
Evidence codes: IEA electronic annotation; TAS traceable author statement

Associated genes (1):
- Armc2 (armadillo repeat containing 2): implicated, TAS (Armc2<em1Pfr>) PMID:30686508 | implicated via orthology, IEA based on ARMC2 (Hsa)

Disease: spermatogenic failure 38
A spermatogenic failure characterized by multiple morphologic abnormalities of the flagella resulting in infertility and asthenoteratozoospermia that has material basis in homozygous or compound heterozygous mutation in the ARMC2 gene on chromosome 6q21.
Identifier: DOID:0111919
Synonyms: ARMC2-RELATED DISORDER; SPGF38
Parent terms: is a autosomal recessive disease; is a spermatogenic failure
